# hereditary sensory neuropathy type 1D

Organism: Xenopus laevis
Source: Alliance of Genome Resources disease annotations
Evidence codes: IEA electronic annotation

A hereditary sensory and autonomic neuropathy type 1 characterized by adult onset of a distal axonal sensory neuropathy affecting all modalities, often associated with distal ulceration and amputation as well as hyporeflexia, although some patients may show features suggesting upper neuron involvement that has material basis in heterozygous mutation in the ATL1 gene on chromosome 14q.

Associated genes (2):
- atl1.S (atlastin GTPase 1 S homeolog): implicated via orthology, IEA based on ATL1 (Hsa)
- atl1.L (atlastin GTPase 1 L homeolog): implicated via orthology, IEA based on ATL1 (Hsa)

Identifier: DOID:0070156
Synonyms: hereditary sensory and autonomic neuropathy type 1D; hereditary sensory and autonomic neuropathy type ID; hereditary sensory neuropathy type ID; HSAN1D; HSN1D
Parent terms: is a hereditary sensory and autonomic neuropathy type 1
